Phenotype: lethal - all die during first instar larval stage
Species: Drosophila melanogaster
Database: FlyBase phenotype annotations (phenotypic class, or the anatomical structure affected)
Description: A phenotype of a population that is the death of all animals in that population during the first instar larval stage.
Identifier: FBcv:0002006
Parent terms: is a lethal - all die before end of first instar larval stage; is a lethal - all die during larval stage; is a majority die during first instar larval stage
Aspect: phenotypic class

Genes whose perturbation gives this phenotype (21):
- Apoltp (Apolipoprotein lipid transfer particle): Apoltp<excDG06206> PMID:26121667
- Ca-beta (Ca2+-channel-protein-beta-subunit): Ca-β<31-955> (recessive)
- Catsup (Catecholamines up): Catsup<47> PMID:23785054; Catsup<48> PMID:23785054
- cpa (capping protein alpha): cpa<69E> (recessive) PMID:32338762; cpa<107E> (recessive) PMID:32338762
- Inx2 (Innexin 2): Inx2<g43> PMID:23894431
- KdelR (KDEL receptor): KdelR<k00311> PMID:24204897
- LanB1 (LanB1): LanB1<S0733> PMID:24935095; LanB1<S1163> PMID:24935095
- Manf (Mesencephalic astrocyte-derived neurotrophic factor): Manf<Δ96> PMID:24019940
- NUCB1 (Nucleobindin 1): NUCB1<c05934> PMID:31557446
- Oatp74D (Organic anion transporting polypeptide 74D): Oatp74D<2> PMID:30293839; Oatp74D<1> PMID:30293839
- Pi4KIIIalpha (Phosphatidylinositol 4-kinase III alpha): Pi4KIIIα<Δ123> (recessive) PMID:24413170
- RpS2 (Ribosomal protein S2): RpS2<PRW1> PMID:26807849
- SdhA (Succinate dehydrogenase, subunit A (flavoprotein)): SdhA<LA374> (recessive)
- slmb (supernumerary limbs): slmb<9H4-17> PMID:25053432; slmb<8A6-5> PMID:25053432
- Tango1 (Transport and Golgi organization 1): Tango1<GS15095> PMID:26488612; Tango1<GS21664> PMID:26488612; Tango1<GS17108> PMID:26488612
- Top2 (Topoisomerase 2): Top2<c05388> (recessive) PMID:21304601
- tpr (tracheal-prostasin): tpr<D1> PMID:30601807; tpr<F1> PMID:30601807
- Treh (Trehalase): Treh<IV-9> PMID:26235423; Treh<X-2> PMID:26235423; Treh<II-8> PMID:26235423
- tup (tailup): tup<2L-57-40> PMID:16259974; tup<E115> PMID:16259974
- usp (ultraspiracle): usp<2> PMID:23211750
- Ykt6 (YKT6 v-SNARE): Ykt6<CR70461-KO-kG4> PMID:38522068; Ykt6<G808> PMID:38522068
